Organism: Homo sapiens
Source: miEAA, NPInter mature

microRNAs (2):
hsa-miR-199a-5p, hsa-miR-199b-5p

microRNA set: AC015933.2
